# heme oxidation

Organism: Drosophila melanogaster
Source: Gene Ontology annotations
Aspect: biological process
Evidence codes: IEA electronic annotation

The chemical reactions and pathways resulting in the loss of electrons from one or more atoms in heme.

Genes annotated directly (1):
- Ho (Heme oxygenase): involved in, IEA

Identifier: GO:0006788
Synonyms: haem oxidation
Parent terms: is a heme metabolic process; part of porphyrin-containing compound catabolic process
